# TG(20:1(11Z)/20:4(5Z,8Z,11Z,14Z)/20:4(5Z,8Z,11Z,14Z))[iso3]

Organism: Homo sapiens
Source: Harmonizome dataset HMDB Metabolites of Enzymes
Set type: metabolite
Association: protein-metabolite associations by manual literature curation
Measurement: association by literature curation

Genes (30):
APOC2 CEL CES1 CPT1A CPT1B CPT2 DGAT1 DGAT2 GPAT3 LIPA LIPC LIPE LIPF LIPG LPL MGLL MOGAT1 MOGAT2 MOGAT3 MTTP P4HB PLB1 PLIN4 PNLIP PNLIPRP1
PNLIPRP2 PNLIPRP3 PNPLA2 PNPLA3 PNPLA4

Link: http://www.hmdb.ca/metabolites/HMDB05466
